prolyl-tRNA aminoacylation
Schizosaccharomyces pombe, Gene Ontology annotations

The process of coupling proline to prolyl-tRNA, catalyzed by prolyl-tRNA synthetase. The prolyl-tRNA synthetase is a class-II synthetase. The activated amino acid is transferred to the 3'-OH group of a methionine-accetping tRNA.

Identifier: GO:0006433
Parent terms: is a tRNA aminoacylation for protein translation
Aspect: biological process
Evidence codes: IBA biological aspect of ancestor; IEA electronic annotation

Genes annotated directly (2):
- prs1 (proline--tRNA (Pro) ligase Prs1): involved in, IEA; IBA
- SPOM_SPBC24C6.03 (proline--tRNA (Pro) ligase): involved in, IEA; IBA
